# (3S)-3-hydroxyacyl-CoA dehydrogenase (NAD+) activity

Organism: Macaca mulatta
Source: Gene Ontology annotations
Aspect: molecular function
Evidence codes: IBA biological aspect of ancestor; IEA electronic annotation

Catalysis of the reaction: a (3S)-3-hydroxyacyl-CoA + NAD+ = a 3-oxoacyl-CoA + NADH + H+.

Genes annotated directly (5):
- HADH (hydroxyacyl-CoA dehydrogenase): enables, IBA; IEA
- HADHA (hydroxyacyl-CoA dehydrogenase trifunctional multienzyme complex subunit alpha): enables, IEA
- HSD17B4 (hydroxysteroid 17-beta dehydrogenase 4): enables, IEA
- HSD17B10 (hydroxysteroid 17-beta dehydrogenase 10): enables, IEA
- EHHADH (enoyl-CoA hydratase and 3-hydroxyacyl CoA dehydrogenase): enables, IEA; IBA

Identifier: GO:0003857
Parent terms: is a oxidoreductase activity, acting on the CH-OH group of donors, NAD or NADP as acceptor
Child terms with annotated genes: long-chain (3S)-3-hydroxyacyl-CoA dehydrogenase (NAD+) activity (2)
